Lupus erythematosus systemic
Homo sapiens, miEAA, MNDR precursor

microRNAs (337):
hsa-mir-378c, hsa-mir-652, hsa-mir-449b, hsa-mir-193a, hsa-mir-26b, hsa-mir-513c, hsa-mir-1260a, hsa-mir-34a, hsa-mir-767, hsa-mir-1249, hsa-mir-1236, hsa-mir-523, hsa-mir-545, hsa-mir-593, hsa-mir-758, hsa-mir-384, hsa-mir-1322, hsa-mir-29c, hsa-mir-502, hsa-mir-98, hsa-mir-95, hsa-mir-222, hsa-mir-942, hsa-mir-151a, hsa-mir-520e,
hsa-mir-3940, hsa-mir-603, hsa-mir-181c, hsa-mir-605, hsa-mir-365a, hsa-mir-301a, hsa-mir-202, hsa-mir-663a, hsa-mir-504, hsa-mir-760, hsa-mir-636, hsa-mir-598, hsa-mir-539, hsa-mir-503, hsa-mir-204, hsa-mir-711, hsa-mir-1323, hsa-mir-520a, hsa-mir-548b, hsa-mir-933, hsa-mir-34c, hsa-mir-361, hsa-mir-302a, hsa-mir-4257, hsa-mir-617,
hsa-mir-488, hsa-mir-3186, hsa-mir-1227, hsa-mir-15b, hsa-mir-493, hsa-mir-96, hsa-mir-199b, hsa-mir-490, hsa-mir-362, hsa-mir-127, hsa-mir-379, hsa-mir-2861, hsa-mir-190b, hsa-mir-1224, hsa-mir-590, hsa-mir-510, hsa-mir-454, hsa-mir-217, hsa-mir-2110, hsa-mir-206, hsa-mir-1179, hsa-mir-330, hsa-mir-208b, hsa-mir-1234, hsa-mir-367,
hsa-mir-1258, hsa-mir-300, hsa-mir-369, hsa-mir-765, hsa-mir-525, hsa-mir-151b, hsa-mir-551a, hsa-mir-1290, hsa-mir-1287, hsa-mir-574, hsa-mir-1228, hsa-mir-584, hsa-mir-485, hsa-mir-874, hsa-mir-766, hsa-mir-524, hsa-mir-122, hsa-mir-378f, hsa-mir-297, hsa-mir-381, hsa-mir-1207, hsa-mir-519d, hsa-mir-30e, hsa-mir-1181, hsa-mir-373,
hsa-mir-425, hsa-mir-624, hsa-mir-582, hsa-mir-451b, hsa-mir-216a, hsa-mir-148a, hsa-mir-744, hsa-mir-4306, hsa-mir-193b, hsa-mir-29a, hsa-mir-190a, hsa-mir-378i, hsa-mir-376c, hsa-mir-506, hsa-mir-371a, hsa-mir-130a, hsa-mir-513b, hsa-mir-221, hsa-mir-944, hsa-mir-520b, hsa-mir-526b, hsa-mir-522, hsa-mir-1180, hsa-mir-339, hsa-mir-421,
hsa-mir-378b, hsa-mir-599, hsa-mir-3196, hsa-mir-520d, hsa-mir-492, hsa-mir-499b, hsa-mir-511, hsa-mir-595, hsa-mir-1183, hsa-mir-1296, hsa-mir-135b, hsa-mir-411, hsa-mir-561, hsa-mir-148b, hsa-mir-1293, hsa-mir-1202, hsa-mir-143, hsa-mir-885, hsa-mir-660, hsa-mir-107, hsa-mir-450b, hsa-mir-1273c, hsa-mir-500b, hsa-mir-152, hsa-mir-211,
hsa-mir-33b, hsa-mir-675, hsa-mir-544b, hsa-mir-34b, hsa-mir-640, hsa-mir-370, hsa-mir-455, hsa-mir-378a, hsa-mir-215, hsa-mir-323b, hsa-mir-627, hsa-mir-572, hsa-mir-139, hsa-mir-668, hsa-mir-27b, hsa-mir-196b, hsa-mir-577, hsa-mir-508, hsa-mir-100, hsa-mir-641, hsa-mir-140, hsa-mir-18a, hsa-mir-1246, hsa-mir-302f, hsa-mir-499a,
hsa-mir-655, hsa-mir-328, hsa-mir-19a, hsa-mir-1229, hsa-mir-646, hsa-mir-325, hsa-mir-183, hsa-mir-424, hsa-mir-301b, hsa-mir-302e, hsa-mir-25, hsa-mir-610, hsa-mir-374a, hsa-mir-216b, hsa-mir-520h, hsa-mir-527, hsa-mir-552, hsa-mir-614, hsa-mir-1301, hsa-mir-659, hsa-mir-938, hsa-mir-212, hsa-mir-564, hsa-mir-591, hsa-mir-378e,
hsa-mir-149, hsa-mir-376b, hsa-mir-648, hsa-mir-338, hsa-mir-708, hsa-mir-449c, hsa-mir-625, hsa-mir-661, hsa-mir-191, hsa-mir-187, hsa-mir-1909, hsa-mir-431, hsa-mir-922, hsa-mir-519e, hsa-mir-647, hsa-mir-340, hsa-mir-448, hsa-mir-1275, hsa-mir-99b, hsa-mir-935, hsa-mir-518e, hsa-mir-147b, hsa-mir-363, hsa-mir-132, hsa-mir-1827,
hsa-mir-873, hsa-mir-519b, hsa-mir-451a, hsa-mir-302d, hsa-mir-718, hsa-mir-422a, hsa-mir-146b, hsa-mir-22, hsa-mir-10b, hsa-mir-374b, hsa-mir-92b, hsa-mir-93, hsa-mir-214, hsa-mir-517c, hsa-mir-382, hsa-mir-518f, hsa-mir-372, hsa-mir-1303, hsa-mir-671, hsa-mir-616, hsa-mir-326, hsa-mir-147a, hsa-mir-635, hsa-mir-449a, hsa-mir-571,
hsa-mir-27a, hsa-mir-650, hsa-mir-2355, hsa-mir-1247, hsa-mir-188, hsa-mir-663b, hsa-mir-520g, hsa-mir-619, hsa-mir-15a, hsa-mir-491, hsa-mir-501, hsa-mir-323a, hsa-mir-1915, hsa-mir-495, hsa-mir-33a, hsa-let-7i, hsa-mir-144, hsa-mir-1271, hsa-mir-1256, hsa-mir-507, hsa-mir-520f, hsa-mir-497, hsa-mir-520c, hsa-mir-410, hsa-mir-517a,
hsa-mir-1469, hsa-mir-544a, hsa-mir-10a, hsa-mir-630, hsa-mir-320e, hsa-mir-548c, hsa-mir-1286, hsa-mir-483, hsa-mir-181d, hsa-mir-592, hsa-mir-1231, hsa-mir-1299, hsa-mir-28, hsa-mir-30b, hsa-mir-23b, hsa-mir-18b, hsa-mir-378h, hsa-mir-498, hsa-mir-1297, hsa-mir-197, hsa-mir-20b, hsa-mir-542, hsa-mir-642b, hsa-mir-1305, hsa-mir-154,
hsa-mir-489, hsa-mir-365b, hsa-mir-335, hsa-mir-632, hsa-mir-519c, hsa-mir-589, hsa-mir-633, hsa-mir-378g, hsa-mir-1266, hsa-mir-106b, hsa-mir-452, hsa-mir-377, hsa-mir-302c, hsa-mir-505, hsa-mir-1245a, hsa-mir-32, hsa-mir-182, hsa-mir-487b, hsa-mir-642a, hsa-mir-3163, hsa-mir-302b, hsa-mir-570, hsa-mir-432, hsa-mir-567, hsa-mir-136,
hsa-mir-345, hsa-mir-628, hsa-mir-487a, hsa-mir-186, hsa-mir-532, hsa-mir-3151, hsa-mir-1245b, hsa-mir-125a, hsa-mir-331, hsa-mir-1471, hsa-mir-621, hsa-mir-337
